Organism: Caenorhabditis elegans
Source: WormBase phenotype annotations

Genes whose perturbation gives this phenotype (4):
- grk-2 (G protein-coupled receptor kinase 2): (allele) WBPaper00035961
- osm-9 (Ion transport domain-containing protein): (allele) WBPaper00035961
- ocr-2 (Ion transport domain-containing protein): (allele) WBPaper00035961
- W02B3.8 (ncRNA): (allele) WBPaper00035961

Further genes annotated to more specific terms (24):
jnk-1 kgb-1 pgp-5 mlk-1 max-2 hmt-1 nlg-1 K08A8.8 mek-1 cutc-1 sur-7 sek-1 W09D6.9 pcs-1 K08A8.4 pmk-1 natc-1 age-1 haly-1 shc-1 cdf-1 mig-2 daf-2 chca-1

Phenotype: copper response variant
Animals exhibit variations in their response to copper compared to that observed in control animals.
Identifier: WBPhenotype:0000592
Parent terms: is a metal response variant
Child terms with annotated genes: copper hypersensitive (18); resistant to copper (8)
